humeral bristle
Drosophila melanogaster, FlyBase phenotype annotations (phenotypic class, or the anatomical structure affected)

Macrochaeta of the humerus, on the adult prothorax. There are two of these.

Identifier: FBbt:00004249
Synonyms: humeral seta
Parent terms: is a macrochaeta; is a prothoracic bristle; is a adult thoracic mechanosensory chaeta; part of postpronotum
Child terms with annotated genes: upper humeral bristle (5); lower humeral bristle (2)

Genes whose perturbation gives this phenotype (21):
- ac (achaete): ac<3B> PMID:10207068
- Antp (Antennapedia): Antp<Hu> PMID:3920476
- brm (brahma): brm<2> PMID:16083904
- corto (corto): corto<420> PMID:11810228
- defl (deflated): defl<unspecified> PMID:19326441
- gig (gigas): gig<109> (somatic clone) PMID:9437021
- Hcf (Host cell factor): Hcf<HR1> PMID:22174740
- hid (head involution defective): hid<w138> PMID:19100727
- Hsp83 (Heat shock protein 83): Hsp83<9J1> PMID:16183907
- IKKepsilon (I-kappaB kinase epsilon): IKKε<4> PMID:16540511; IKKε<alice> PMID:16540511; IKKε<3> PMID:16540511; 3 more
- lfl (little fly-like): lfl<2>
- mir-bft (bereft): mir-bft<225> PMID:12019237; mir-bft<6> PMID:12019237; mir-bft<24> PMID:12019237
- Nab2 (Nuclear polyadenosine RNA-binding 2): Nab2<ex3> PMID:32817074
- neb (nebbish): neb<k06334> PMID:9152020
- Np (Notopleural): Np<1> PMID:17246819
- ph-d (polyhomeotic distal): ph-d<1> PMID:3920476; ph-d<2> PMID:3920476; ph-d<4> PMID:3920476
- Rala (Ras-like protein A): Rala<EE1> PMID:17179082
- sc (scute): sc<ls-2> PMID:12783795; sc<ebs11> PMID:10207068; sc<lx1> PMID:10207068; 28 more
- sna (snail): sna<Sco>
- Su(var)3-7 (Suppressor of variegation 3-7): Su(var)3-7<9> PMID:12136016
- Sy (Stubby): Sy<1>

Further genes annotated to more specific terms (2):
- H (Hairless)
- Ras64B (Ras oncogene at 64B)
